HDGFL3 (HDGF like 3) (part 3 of 4)
Homo sapiens, GTRD 20.06

Method: at least one ChIP-seq meta-cluster of the factor in the promoter, -1000 to +100 bp from the transcription start site

Bound genes, continued:
RANBP1, CDT1, ENSG00000181222, TNFRSF6B, HMGXB4, PROCA1, DDX17, MIR3187, FAM86JP, NPTXR, ENSG00000243025, SLC37A1, C3, SNRNP40, LOC105375589, MIMS2, CPLX2, NSUN6, AC012676.1, CARMIL2, TMEM50B, CANX, DIABLO, DHX33, DAB1,
RNU7-27P, TMEM229B, TMEM164, ZNF219, SAP30BP, LRRC14, AL353804.2, RBM26, PLCH2, MYBL1, GSAP, RNU7-1, AC004257.1, SNED1, REL, CLK3, HIPK3, LEF1-AS1, MIR4327, ANLN, ENSG00000272078, POMT1, CTBP2, SRGAP1, SPRTN,
ENSG00000267376, RSPO3, SWAP70, NAA50P2, RNU2-65P, PPIF, ENSG00000181135, KXD1, TRAPPC2LP1, TMEM131, ZNF414, NMT1, NTSR1, AC079305.3, ENSG00000240063, ESPNL, PRCD, RANBP3, ZNF382, LINC02608, RNU6-178P, AC005609.2, CHRND, PTDSS2, FOXP1,
MAFK, STK33, ANKRD18B, ENSG00000187870, TEPSIN, SMKR1, RN7SL697P, GNB2, NAV2, SEC24B, SMIM10L1, SLC26A5, FABP5P3, CUL4A, DNPEP, TM7SF2, ENSG00000257433, CHD7, NAPSA, SF3A2, SEMA3F, TAF15, KCNC4, SOS2, AC097639.1,
ADCY9, MIR22HG, DPH5, PHF11, POP5, NIT1, RNU6-925P, CYREN, ENSG00000235082, IRAK1, SMC5, RALY, AC093458.1, ADGRV1, ADCK2, TAAR2, POLR3G, KCNK9, GALNS, GAREM2, RIN1, ALOX15B, ENSG00000275234, PSMA6, NEK9,
DDX55, ENSG00000261416, SLCO4C1, MIR1470, AC015813.4, PACC1, VPS26B, MNT, RNA5SP71, FBXO2, ENSG00000248751, PHACTR3, RPL31P15, GSX1, USP5, MAPRE3, CYFIP1, ENSG00000260403, AC004241.4, PORCN-DT, TNPO1, TRUB2, VWA1, AL031848.2, CARD11,
ENSG00000250909, LINC01342, SNX30, INPPL1, WDR70, HSD17B7, MYOCD, POLD3, MYBL2, TNKS2-DT, SHPK, ELP5, TRIM29, ENSG00000263312, ENDOV, IMP4, SSC4D, DPF2, ACOT12, XPA, CDC6, ENSG00000250885, AC004895.1, KNOP1, PLPP5,
DOCK3, RPLP2, TMEM59L, AL133346.1, ZBTB21, SLIT1, UQCRH, EFNA2, PDZD8, FKRP, BAHCC1, TCAM1P, CABYR, TEN1-CDK3, RPL9P2, PES1, SNTG2, BUB1, JMJD6, C1orf146, TMEM134, ANKRD23, TNFRSF8, GALK1, RNA5SP19,
RASSF10, RNF115, ST6GALNAC2, KCNA3, FHOD3, RNU6-199P, CTNNA1, FAM229A, SNORD14B, PLXNB3, FNDC5, TNNC2, MEF2D, UNC93B1, EPB41L4A, DDIT3, TP53I11, TTC24, SFT2D3, LOC124900193, FRMD3, AC254629.1, HOXC9, UBE3C, MAS1,
DUSP6, AC048382.6, CAMK1D, CBFA2T3, CHTF8, KIF14, RTEL1, MYCNOS, HOXD8, MIR4641, FBXO10, PARP2, ATP2B1-AS1, CAMLG, FRYL, DLST, CTDP1-DT, RNU6-422P, FAM149DP, AHSA2P, MYH10, USP43, MIR4322, DYNC1I1, TCP11L2,
TLE5, ENSG00000257883, INTS8, EFR3A, AC009133.2, ENSG00000241456, NUDT1, LINGO1, SRP9, SLC9A1, LOC124904411, DCAF8, MPHOSPH10, KCNQ4, CCDC120, C16orf86, ENSG00000254333, SLIT2, SDF4, LINC00174, RGMB-AS1, RBM15, ENSG00000237169, NUAK2, GSTM4,
PSME4, TRABD2B, POLN, VMO1, INCA1, CHPF2, ASL, HAUS7, ENSG00000164616, STARD7, STMP1, ALS2CL, ENSG00000251670, SYNE3, G6PD, DCTN4, PTPN11, MICALL1, WDR6, COX5A, ACADM, ENSG00000235559, NPIPB2, ENSG00000233155, AC007384.1,
RUBCN, VPS13D, AC008764.7, CTSF, HOTAIRM1, MBLAC1, PDE8B, RNF213-AS1, GLT8D1, ENSG00000249673, GPRIN2, RSAD2, SLC1A4, UBE2F-SCLY, PLOD3, CD19, BRCC3, PTH2, BRIP1, PUF60, CDK5, PLEKHF2, MFGE8, MXI1, CREBZF,
GNAI2, ENSG00000278404, SNORA3C, RPL26, TARID, MAP3K21, TM2D1, IFNAR2-IL10RB, ECSIT, STAT5B, MIR140, TMEM170A, AL161729.1, WRN, TANC1, ABHD14B, TAF6L, NMD3, PHLDA3, AL590490.1, CACFD1, ENSG00000232805, EARS2, LRRC41, TAX1BP3,
ALG2, AL391069.1, ENSG00000239881, FIBCD1, CENPS-CORT, CXCL16, AXDND1, GRAMD1C, SLC39A13, LIN28B-AS1, ARHGEF17, WDTC1, BCR, AC135050.1, PTPRN2, PLXNA3, CACNA1B, RPL26L1-AS1, TMEM242, ATAD3A, DBNDD1, ANKLE1, ENSG00000231208, RPSA, DRC4,
SDC3, REN, SEMA7A, C1orf21, TMC4, RSBN1L, AL596094.1, HOMEZ, TCF7L1-IT1, CKB, PSMC3, ATP6V1B1-AS1, ENSG00000228175, ARFGAP2, ENSG00000251322, DHX58, LCN10, PHF1, ITGB8, MYLK, OTUD1, RNU5A-6P, ITPK1, FLAD1, ENSG00000260641,
ENSG00000255326, NTRK2, TMEM94, MYCL, RHBDF2, RAB3GAP2, PIDD1, RPL10AP1, ENSG00000242660, EXOC3L4, RN7SL453P, KDM2A, DKFZP434A062, LIMD2, SUSD1, SLITRK5, AL353708.1, CCR10, ENSG00000223878, SUSD5, ITM2C, RPS15A, ENSG00000261595, OPLAH, LOC105371824,
DACT3-AS1, AC078802.1, ENSG00000278020, ALK, SHD, PLEKHG4, FSCN3, AIPL1, ENSG00000265693, LARP4B, KIF7, KCNIP2, ENSG00000279500, PPP2R2C, ABCD4, MYH7B, TAOK1, RNU6-945P, SOCS1, ENSG00000261864, FOXJ3, TYSND1, GLIS1, LBX1, FA2H,
PEX3, GTPBP2, HIBADH, RANGAP1, KLHL14, GAS5, GGA2, ENSG00000237054, AP003419.3, PAAF1, CSPG4P13, DEPDC7, CIB1, TPRKB, Z93930.2, TSPEAR-AS1, ADRM1, IGLV2-33, DRG2, PEF1, DUS2, C11orf24, KPNA2, ENSG00000116957, ENSG00000270892,
CELSR1, GAA, THEM6, ACTR5, NUSAP1, PPP1R3F, HSPB1, SGMS1, USP30, FKBP11, AC068134.2, YBX2, RPL17P41, RGS9BP, ENSG00000260340, METRN, TXNDC11, RPS8P4, PFAS, ZNF839, MAPKAPK3, PLCE1-AS2, FSTL3, HK1, ATP6V1B1,
LRP3, ATP6V1C2, LINC00602, ENSG00000218175, KPNA6, VWA7, ZFPM1, STAT6, MIR126, NR2F1-AS1, PAN2, DOCK7-DT, DNASE1L3, BCAT2, BAHD1, REPIN1, MIR4779, TANGO2, SMPD4, WNT10A, PIWIL3, HDAC1, LRFN3, C22orf39, RPL36,
NT5C3B, SHF, ARF3, ENSG00000253653, TMEM18-DT, ENSG00000255581, GPC1, SSB, SNORA70, COL6A2, KIF1C, CDC14A, ENSG00000225857, MAP3K9-DT, GTF3C6, MTMR3, ELOF1, TMEM86A, ENSG00000225981, ENSG00000258186, BANP, ANGPTL2, RNF216, SUPT5H, ESS2,
SLC68A1, WBP2, DNPH1, TRIM16L, HNRNPL, ATP12A, VPS26C, CNKSR3, EIF4E3, CCDC9, DHDDS, RPS21, PHETA1, ZNF34, LOC105371062, ATP6V0E2-AS1, NUB1, ENSG00000259685, SEC61B, TMEM119, CTDP1, RGS9, COX7C, FAM78B, LOC101928965,
PRKAR2A-AS1, FBXW5, PPA1, NUBP2, PDE4DIPP6, AC005759.1, MCM7, LOC124900379, ENSG00000234648, AACS, SRGN, CCDC124, DISP3, AP1G2-AS1, RHPN2, DIPK1A, RBM22, MIS18A-AS1, GCAT, MRPS6, RBX1, KIF1B, TMEM165, HCN3, PI4KB,
RSPH14, VAMP3, UTP18, DPP8, RN7SL741P, NLN, RN7SL448P, ENSG00000253980, RUSC1-AS1, LYZ, PARP16, GOLGA8B, RPS4X, CITED1, ENSG00000184068, TBL2, AC009065.5, TIGD5, RNU6-826P, RPS24P5, ECEL1, RAD23B, PCNT, NAA40, KHDC4,
TSPAN15, DOCK4, VEZT, MRPS30, ENSG00000184012, AKAP8, ACSBG1, PCYOX1L, ADPGK, MIR378D2HG, MARVELD1, C2, TLE2, SYT3, MAPT, ENSG00000280254, HDLBP, ENSG00000272679, DTX3L, KAZN, CLDN15, ENSG00000280249, USP9X, NMU, AL590093.1,
ALDH18A1, SDHAP3, ENSG00000275915, TMEM183A, CACTIN-AS1, LCN8, HAUS4, DBN1, AC010538.1, PFKFB3-AS1, KRT8P33, CREBBP, SLC6A12-AS1, SLC9A3-OT1, SUMO2, MTIF2, RBAK, LTC4S, COL9A3, PLXDC1, AC027763.2, FOXO1B, ENSG00000260269, MED25, ENSG00000254791,
RPL5P20, ENSG00000278876, PALM2, ELF3, RPL7A, ATP13A1, RN7SL403P, KCNK4-CATSPERZ, SUMF2, CHGB, ENSG00000253384, AC015712.1, TRAF1, SHH, GDPD5, SNAI3-AS1, MIR4530, OLFML2A, ENSG00000227123, FADS6, PPP1R14B-AS1, CLASP2, YAP1-DT, ENSG00000271357, ENSG00000124224,
KIFC2, ZSCAN2, AL512288.1, ENSG00000278922, ENSG00000221031, PGP, PDCD2, CPAMD8, LILRB3, AC011978.2, EXT2, EPHX3, WDFY3, PCGF3-AS1, LRRC42, MIR621, PFKFB3, R3HDM2, SYNC, KCNG1, TTC3, ABCC10, ENSG00000261606, BMP8B, INKA2,
CARD8, TAB1, LINC02377, DAPK3, SS18, ADGRL1-AS1, LAT, CNOT10-AS1, DUS1L, PSMB6, ENSG00000258626, TBC1D22A, ENSG00000279220, BCL2L12, SLC2A1, LRRC8E, H1-0, LOC124900217, FBXL19, AL080276.2, MAU2, LRP11, LINC01410, ENSG00000282508, RAB5C,
GRHPR, ABTB1, EFHD2, PDGFA, SQSTM1P1, LYL1, ENSG00000267121, AC073641.1, GSTZ1, ENSG00000260927, TGDS, MRPL52, RAP1GAP, HOXA2, AC018557.2, RNA5SP75, PTEN, AC011461.1, TMEM145, KAZALD1-DT, MIR148B, MERTK, LY6E, PHF12, ENSG00000262903,
AC027601.3, EZH2, NFIC, MSLN, HDAC10, ENSG00000272911, SSBP4, MIR429, AC005253.1, PRMT3, ZNF12, EFTUD2, ENSG00000254855, KSR1, SH3GLB2, ENSG00000283208, AC008622.2, CPNE1, EML2, AC027449.1, CRACD, OGT, ENSG00000176343, LINC02356, AC100832.2,
RPL23AP65, NAB1, ZNF805, CATSPERG, NTNG2, QSOX1, TMEM80, SNN, CHKB, SYMPK, EWSR1, SGTA, DTNA, SLC30A3, TKFC, LY6K, TRIM24, WDR31, AC007292.3, FBXO27, CENPV, ZNF444, LINC02613, KLF7, ENSG00000281808,
USP8, ENSG00000254348, ENSG00000269680, SRCIN1, PTPN18, RPL6P3, AP2A1, ESYT1, MIR6795, ENSG00000229388, AL592295.4, TTC12, RN7SL208P, LOC124904542, CDK3, SPTAN1, ENSG00000267278, IL31RA, RGS3, NPEPPS, C15orf61, LOC124900453, TMBIM6, TDRD6-AS1, ANO8,
ELP6, MTERF4, CBX6, RNU6-769P, ENSG00000215871, ENSG00000273047, LOC124905040, EDDM13, KMT2B, ENSG00000214067, FAM169A, IFT46, PNLDC1, SYCP2, NKX6-2, CRLF1, FTMT, LSM14A, NFATC4, ZBTB46, NDUFS8, NCLN, ITGB2, RENBP, YY1AP1,
REX1BD, ENSG00000229081, FZR1, LIMK2, LDLRAP1, RNA5SP399, STKLD1, CABLES2, ENSG00000253125, GADD45B, ENSG00000212541, ENSG00000230538, DYNC1H1, AC004528.1, RSPO1, IQANK1, ADCY5, TTC23-AS1, ENSG00000237276, LCMT1-AS1, H3C9P, RETREG3, AL928654.2, IFT27, SOCS2,
BUD23, GLA, CROCC, GEMIN2, AL358473.1, LOC100289230, RNU6-43P, PGM5P2, BLTP3B, ZMIZ2, SF3A3, HMOX1, LIFR-AS1, ENSG00000226971, NRXN2, ALDH3A1, MRPL4, ENSG00000260475, KCNQ1OT1, PCBP3, RPL7AP64, ISYNA1, PAXIP1-DT, ARHGEF40, ELAC2,
AL358472.3, APOBR, LRRFIP2, MOGS, NR2E1, LOC101926907, B4GALT7, COLGALT1, BOD1, ENSG00000279917, ATP6V1E2, AC004156.1, ENSG00000279035, ENSG00000258611, PSMA3, RAB11B-AS1, SPMIP8, INO80C, ZNF445, ALOX12B, NANS, ENSG00000227773, RNU6-195P, Y_RNA, ACTN1-DT,
AP001062.2, CLTC, ASS1P7, ENSG00000236017, CCDC138, AMIGO3, ENSG00000274977, MIR4674, ENSG00000256594, DOK4, AGO4, COLGALT2, DNAJC17, MIR328, AL162741.1, ETFDH, SLC66A3, CASP10, ENSG00000278952, AXIN1, QSER1, TADA3, NDUFA13, AC002558.2, SPEF1,
BMP8A, CYB561, ZFP36L1, VMAC, DRC12, RSL24D1P3, TYW3, RNU6-1198P, COBL, ENSG00000251015, HDHD5-AS1, EXOSC8P1, ILF2, PRSS30P, CASP6, SMARCA4, MIR548AK, HAGHL, KMT5C, NOSIP, CCDC186, TMCC1, PLIN3, DGLUCY, MFSD12,
TP53INP1, TTLL6, RPL13, AC107982.2, FRRS1, TMEM221, FBXO7, RNU6-1256P, ADAMTS18, ZNF213, PRKCZ, SCYL1, CLCC1, LOC115308161, TULP1, AL136301.1, WIPI2, PPM1M, LINC02482, ENSG00000280426, COLEC12, ENSG00000215023, ENSG00000267598, WDR81, PWWP2B,
AC114730.2, C1D, RNF157-AS1, EML3, MGLL, LRRC56, HECTD1, MAMDC4, ZNF318, AKR7A2, RBMS3, ENSG00000230913, INPP5F, BCAR1, CDCA5, ACAD8, OGFOD3, HLX-AS1, ENSG00000130703, ULBP3, BTBD2, ZNF341, C3orf52, C17orf75, HACD3,
USP19, UBE2E1, NIN, JUND, VGLL4, PLK5, CHIC2, HTR7P1, MPDU1, RPS8, SYVN1, AL139246.1, MAST1, SLK, OAT, MIR454, TOX-DT, TTLL1, MARCHF7, BCL2L1, RABAC1, MESTIT1, MEAF6, GLI2, MAPRE1,
AC145423.2, ZNRF3, MAPKAPK2, FASTKD1, LINC01732, AC011840.4, ENSG00000236165, PRRC2A, CAST, RING1, GPR137, PNMA8B, BBS1, TCF7L1, MOSPD1, SLC35A1, R3HDM1, PRRC1, STK10, NYX, NECTIN1, ARHGEF33, AC092794.1, DHX57, RN7SL105P,
CHRNB1, LOC154449, LINC01783, DEMA1, ERO1B, ASPG, IFT172, ATG16L2, FAM78A, MAPKAP1, SFTA3, FER1L4, UBE2R2, CIRBP, UBE2D3, CAPN15, EFNB3, TP73, SET, MTCYBP14, TFRC, MIR4257, NFE2L1, NXNL1, AP001625.1,
UBE2O, ZNF454, AC011491.3, ARHGAP23, ARRDC1, NGFR, PIAS3, CHFR, LINC01772, DAG1, AC046143.2, RNA5SP385, EIF2AK1, MRFAP1, HERC4, LOC100506235, CFAP410, MIR3621, RBM6, HERPUD2, ENSG00000272277, LTN1, MEST, RWDD1, YPEL3,
AP001437.1, BRD8, EXOSC1, TULP2, ENSG00000259863, DDX42, RBM28, METTL21A, PLD4, ZNF365, BCL3, UBE2T, CLN6, FLYWCH1, TGIF2, ENSG00000247049, UGDH, NUDT16-DT, PHLDB2, KLF5, MAN1A1, CABP7, ENSG00000255122, AC015909.3, RPL30,
GLT8D2, ENSG00000279613, ENSG00000255513, RNF217, ENSG00000281781, FOXD3, PIAS4, RN7SL452P, MRGPRG-AS1, TMEM105, OBSL1, SPTBN2, ZNF511-PRAP1, RNF138, LEPROT, RAD51AP1, RN7SL543P, NDUFA7, RPL19, CCNF, CABLES1, NECAP2, ENSG00000261427, HTT, AL031709.1,
NLRX1, APRT, F3, SLC30A5, RASA4, LZIC, RPS15AP8, TLK2, AL162734.1, AL513190.1, KCNH2, BATF3, RCAN3, GLYCTK, NUP54, GNA11, AC087289.2, SF3B3, AC068473.5, SNF8, ENSG00000225871, ENSG00000230661, PYCR2, ENSG00000263017, RALGPS2,
ANKS6, ENSG00000214525, WDR74, ENSG00000283151, KCNN1, AL022328.3, RBM47, ZRSR2P1, KDSR-DT, RAD9B, HAGH, ENSG00000232983, AL021707.1, GSC2, TUBG1P, AC006460.1, FAM180B, FRMD6, SRSF2, ZSWIM7, MIR619, MIF4GD, RN7SL305P, ABHD6, ZNF511,
CHEK1, RN7SKP56, TEX2, WDR86, GRN, CPLANE1, ARVCF, TRPT1, ZNF653, HEATR1, MIR1229, SLC16A5, OTOP2, TFPI2, RN7SL503P, INSIG1, TAOK2, AC079684.1, BCAS4, NR2F2-AS1, NSL1, AC120114.2, FRMD4B, SERINC5, AL357078.2,
KDM4B, AZIN1, ENSG00000256632, ADGRG6, ADH5, PNPLA7, C2CD2, ZNF892, SNORD10, MRPL16, KANK2, CDCA4, MIR4755, MIR5189, DUSP2, LETM2, TMEM50A, LINC00336, SIRAL2, ENSG00000258048, ENSG00000260272, RYK, DEGS1, CLEC3B, DHX9,
NOS1AP, ENSG00000271711, KCNS2, ENSG00000260113, TMEM68, ENSG00000232912, INPP1, PGM1, ASH2L, KAT14, HOXB-AS1, ENSG00000271200, PNN, LRRC45, LIMA1, PFN3, PLPBP, HSPA2-AS1, NELL2, CROCCP3, BLOC1S3, PPP1CC, BRICD5, RHBDD2, NDUFS2,
ENSG00000215478, RNF14P3, SNORA31B, CCDC187, LOC105377730, GNB1, C17orf78, PPP2R2D, PYDC1, ACVR2B-AS1, HNRNPDL, ATOSB, MSMP, MIF, PRR36, PPIE, SCNN1A, ENSG00000235010, SUSD3, PRKCE, SRRM5, DGAT2-DT, FBLIM1, ENSG00000230068, AK4,
MBD3, NDUFV3, CYB5R1, RNU6-45P, PPP1R3B, CENPK, TBC1D12, FLNB, JAK3, PRRC2C, SLC7A2, ENSG00000262879, PDE5A, KREMEN1, FAM174C, GALNT11, ENSG00000279605, CAMSAP2, FAM86FP, MAP2, G3BP1, ITPKB, MREG, TNRC6A, DHX34,
ENSG00000251537, PPP6R1, CLSTN3, ENSG00000251396, ENSG00000265690, SSH3, PSMD11, COX8A, LOC105370921, CD200, FBH1, EIF2B2, TMEM214, GLRX3, CASZ1, UBE2J2, NOC2L, XPNPEP1, ENSG00000215440, AC245140.1, NFATC2IP, ZNF688, ENSG00000226652, PAQR6, ENSG00000255050,
CRYBG3, TRAPPC14, MIR342, ENAH, RPL12P49, RPS5P2, ENSG00000228274, COPS3, AC005144.1, RPS10P26, AP3S1, TFAM, ANKRD42-DT, SLC4A5, UPK3B, MGME1, MIR6821, ENSG00000256073, AL035658.1, SCGB3A1, COPA, LCOR, HNRNPA2B1, ENSG00000234509, ISOC1,
FAM162A, LMNTD2-AS1, MIR4648, PPP4R2, AC004839.2, ZMPSTE24, LRP2, POLE4, MRPL34, ENSG00000238173, CASKIN2, RNU5F-2P, GET1, YTHDF1, IPPK, ADAMTSL4-AS2, C1orf122, LHX1-DT, LARP6, RNA5S6, AL359711.2, HOTAIR, RBM26-AS1, SNX30-DT, MIR661,
RN7SL535P, ENSG00000214999, GCFC2, HRAS, SGSM3, ENSG00000232482, AC078852.1, SPAG7, SLC71A3P, RNU1-123P, ZNF22-AS1, RGSL1, ENSG00000259753, TERF2, SMG1P3, RPL31P5, NYAP1, SRRM1, RELB, SMARCD1, KCNN2, CD9, LENG9, ZNF747-DT, RABGGTB,
SNHG12, WDFY1, TAF5, EEF1A1, RDH13, SNORD19C, MTRR, RUFY1, ENSG00000227755, ADORA2B, FLII, NFRKB, LSM7, RACGAP1, LNP1, MIR3659HG, GRID2IP, SNRNP35, MAP4K2, CFAP65-AS1, VPS29, PACRG, TMEM64, PELI1, SLC25A35,
HIRA, DEUP1, RNU6-597P, YWHAH, KIFC3, ULK2, ENSG00000279491, CCNE1, MOV10, AC017104.3, AC010319.3, AP001178.1, PRTN3, ENSG00000279259, TRIM11, ENSG00000262304, SNHG28, ADAT2, TP53I3, ENSG00000237493, AC034102.4, MAP2K6, ENSG00000269547, LOC124904544, ENSG00000169084,
RIPOR3, TOR1A, MRM2, ADORA2A, TAPT1, SNHG32, IDH3G, CATSPERE, HUWE1, TFAP2A, S100A10, DGAT2, LOC105370969, ENSG00000280380, SPN, AC007216.2, MIR96, DHRS7B, DOC2B, LHFPL2, ENSG00000226425, ZNF652-AS1, CENPA, TBC1D10B, LAMP1,
SDHA, ENSG00000251508, ENSG00000238268, AC136443.3, DLL1, ZNF821, SELENOO, RAB10, ENSG00000234961, LHX6, ATG16L1, MICALL2, SSBP3-AS1, ENSG00000244627, ENSG00000237753, GIGYF1, KIF27, E4F1, PKMYT1, QTGAL, NUDT10, NR2E3, SSR4P1, ENSG00000233733, ENSG00000255136,
HES2, POLR2H, TCP11, NANOS1, UBAP2, RNF41, ACTR3C, LINC01664, LKAAEAR1, ATG9B, RN7SL405P, RBM39, AC009137.2, TMEM150A, RGS16, LOC124903100, SPTBN1, NINJ2-AS1, ENSG00000258457, ENSG00000283228, PRSS27, FPGT-TNNI3K, NFE2L3, ENSG00000261130, IFNL4,
DNAJC8, TIMM9, AC087190.3, HTRA1, URAHP, MIR1291, MLH3, AKR7L, BBS9, EIF3D, DENND1C, AL360012.1, WEE1, AC012645.2, DLX4, DNM1L, AC005901.1, ENSG00000278948, RPS2, TMEM42, EPN1, TRAP1, ZDHHC19, ENSG00000275414, ARHGAP29,
DDR1, ZNF890P, ESRRA, AC127024.2, XRN2, ENSG00000260469, CCDC92, ALDH5A1, SNRPA1-DT, MAST3, CKAP5, ENSG00000279766, MORC3, RPL31P49, ENSG00000158747, RPS6KB1, HCG20, ENSG00000249140, ENSG00000279590, SCARNA8, ENSG00000214433, AL589765.2, RDX, BEAN1-AS1, SCART1,
PREX2, CLINT1, TMCC1-DT, SLC44A2, ADCY6, SORD2P, LOC107984784, ZSCAN21, M6PR, RBM15-AS1, GLB1L3, AC092811.1, AC009090.1, RPS6KL1, RNY3P16, TRIM52, WHRN, MAP3K7CL, PPP2R3C, CNOT10, RAP1B, CIDEB, AC005746.3, LINC02614, DRC8,
RASL10A, SREBF2, MTCH1, PARP9, OSBPL1A, ENSG00000233838, C9orf163, MOB3C, RITA1, RAB3A, ZNF48, RN7SL799P, ENSG00000239265, BORA, RNU6-1242P, ASXL1, CNOT2, FUT4, ENSG00000238168, CYRIB, SNX3, ELAVL3, CHST15, ENSG00000257622, ENSG00000271264,
FGF18, PLAUR, RRM1, ACHE, AC027307.1, KRT18, TEN1, KLF4, HDHD3, CD276, SCAF8, TSLIG1, BIN1, BIRC5, CACYBP, UIMC1, ASIC3, ABRAXAS2, ZNF624, CALHM1, TNRC18, PRDM16, INTS3, HSPA14, CECR2,
AC016526.2, GHDC, CNNM4, TUBGCP6, THOC3, HCG27, SUSD2, GFI1, AKT1, AP001476.1, HELLS, RNU7-49P, BMI1, ENSG00000273903, SPRY2, CABP1-DT, HDAC3, AP3B2, UNK, GPBP1, ENSG00000266929, SNORA22C, SPG11, KCTD7, ENSG00000224324,
IL10RB, KIT, ENSG00000258539, SMO, HPCA, KIF2C, AL353804.1, FBF1, CORO7-PAM16, PDGFRB, USP36, RCAN1, RN7SKP22, FOXA3, PI16, AL662844.3, LRWD1, ENSG00000253428, ST3GAL4, MAOB, DOC2A, SNHG26, MAP3K10, SCNN1D, SEC14L1,
STK32C, AC079305.1, EEF1D, CHRAC1, ATPAF1, BECN1, TNPO2, CHMP5, SH2D5, AP000721.2, ACOT2, DHPS, ENSG00000266994, HIVEP1, KCND1, STRIP1, CCNL2, AGTPBP1, PEX1, AL157392.3, RASIP1, LEFTY2, CNN1, FBXO6, ENSG00000271853,
MPPED2, KCNH6, G2E3, PHC2, AL589765.4, ATG2A, ORAI2, ENSG00000201066, LINC02728, NUP210, TALDO1, OR2V1, DACT1, PRKAG2, ZDHHC14, DIRAS1, RNF24, ENSG00000230053, QTMAN, S100A2, ENSG00000169093, MIR3657, AL356859.1, PAWR, ZC3H18,
RPL3, C1orf159, BRD1, FBXO41, DHX38, MIR6891, GOLGA7B-DT, AZGP1, TTLL11, ENSG00000267475, IL11RA, MAP2K5-DT, TRMT2A, DES, PRP4K, RN7SL336P, MIR1289-1, CPQ, ROR2, ACSL3, ENSG00000273259, RNU6-415P, ACACB, ODF2, FHOD1,
MESP1, MSMO1, NBPF20, ENSG00000272562, NDUFAF8, CCDC102A, ZNF343, SMURF1, GARS1, AL359878.1, SELE, MIAT, SCRIB, RAB22A, SNORA72, NUP188, CSF1, MLST8, RPS5, PFKFB4, ING4, SF3B1, FOXS1, TRIM28, ENSG00000281273,
MTO1, MGST3, MIR6089, ENSG00000225661, ENSG00000275206, ENSG00000255568, MOCS1, LOC124904152, NCKIPSD, ENSG00000224505, MIR6815, EIF1AD, ENSG00000281112, ZXDC, ENSG00000231441, PPIL2, LRRC36, NKX6-1, LAT2, SELENBP1, B3GALT5, GALNT13, POLD1, LAMTOR4, CHAD,
ENSG00000256627, B3GALNT1, TERF1, AK3P7, ATF6B, DUS3L, PRR14, CDC42EP1, AL008718.3, PC, INAVA, SNORA16A, ENSG00000105793, RPUSD1, ACTB, SCFD1, ASAP2, AC005013.1, KLC1, SLC25A23, DUSP28, ZBTB44, EMC9, ENSG00000258513, STAP2,
RNU7-97P, RN7SL693P, LGALS3, NDUFB9, MSTO1, SLC39A5, ITM2B, DYNLT1, GINS4, LMBR1L, ENSG00000233018, SLC26A11, PHC3, SLC22A17, RFPL2, GSE1-AS1, PGBD5, GRB10, AC027243.1, BTNL9, RPL26L1, ENSA, CEP170B, SMG1P5, ROR1,
ENSG00000270504, FAM219A, PLA2G15, AL136115.2, FNTB, ANXA6, TDH, SPAG1, MPG, COL8A2, MCRIP2, SRSF9, MVB12B, ZDHHC24, ENSG00000231004, COG2, TSPAN17, ENSG00000224322, ENSG00000259763, SLC27A1, SSPOP, AC027243.2, PPP1R37, AC008742.1, ADCY4,
ZBTB2, RNU6-79P, RABGAP1L, ENSG00000279089, MIR4653, LHX1, DPAGT1, NT5C, IPO13, PDP2, ENSG00000278419, ENSG00000278972, AC087623.2, CKAP4, SNORA69, ENSG00000270249, SLC9A2, BRPF3, SETDB1, CLUHP3, MSRB3, ZBTB37, CORT, BLVRB, HABP4,
SPATA22, ENSG00000279005, ENSG00000272789, IHH, MAJIN, PPIL1, LFNG, MIR5009, ZNF346, MCM4, AC145207.1, MED26, KDM1B, PEX11A, VPS11, AC008764.6, AP1AR, MIR9-1HG, DDX39A, FAM227A, POP1, ANKRD36BP1, NFE2L2, DARS1-AS1, ACTN1,
ENSG00000253536, ENSG00000198658, ENSG00000244560, ENSG00000270275, KDM5B, RPS16P1, ENSG00000280417, C8orf76, ENSG00000277916, AC110285.2, HAS3, NSMAF, SLC66A1, CDK10, AC026992.1, NDUFB2-AS1, ERBB2, SGSH, ENSG00000215467, MEMO1P5, SDSL, AC127496.5, LAMB2, AGRN, ENSG00000250519,
ENSG00000248587, ENSG00000280087, ITGB3, TAX1BP1, SEC11A, NUP43, PITPNM1, LOC124900428, RNF212, ENY2, ABCC6, SPOCD1, GALNT18, FCRLB, KRI1, LONRF2, TMEM263-DT, KLC3, KDSR, SRGAP2, RB1, AKNAD1, ZNF276, TNFRSF12A, SEC31A,
PPP3CA-DT, TBC1D30, ITGB7, STON2, ALYREF, LY6D, PARG, DUSP5, RETSAT, COPRS, ENSG00000213045, RORC, SLC7A8, CASC3, LPGAT1-AS1, GIPC1, SNORD111, EEF1E1, CARM1, ENSG00000250385, STUM, ARHGEF2, CYP1B1-AS1, NMTRQ-TTG12-1, FGF22,
MID2, NBEAL2, LIMK1, USP33, ZNF487, ENSG00000238058, UBE2F, HGH1, VAT1, GXYLT1, ELANE, ENSG00000248015, RFC5, ENSG00000187812, TERT, PILRB, DKKL1, PIN1-DT, AC073288.1, CTC1, HIVEP2, LIPE, KRT7, AL109811.4, MIR1227,
P2RX1, ENSG00000256280, AC092535.4, NRCAM, CLBA1, AFTPH, CHAF1B, ENSG00000224066, TRAJ28, AL022318.1, SLC16A6, ENSG00000272172, FILIP1L, AKT3, NDUFAB1, ACER1, FANCG, CEP43, PRSS21, CD164, SIL1, ENSG00000269939, RNU6-1154P, CDKN2D, BHLHE41,
ENPEP, GTF2IRD1P1, GNAS-AS1, ENSG00000250348, SYCP3, CRIP3, LINC02971, CLIP2, RNU6-1297P, SARDH, Z69720.1, U2AF2, AC022113.1, ZNF628, IGF1R, CACNA1A, ENSG00000224086, SYT9-AS1, KIF21B, EFNA1, CHKA, NPB, OXA1L, ACOT11, HYLS1,
HJURP, AC127496.2, ENSG00000255575, IL13, AC008735.4, AC007823.1, Metazoa_SRP, IQGAP1, ZNF408, CIB2, PPM1N, MPDU1-AS1, RC3H1-DT, APP-DT, ENSG00000224157, KEL, DRG1, UBE2V1, SEPHS1, ENSG00000260318, RAI1, DLG4, PDGFC, CST6, RHOT2,
RABEP2, SPEN, PRPSAP2, C17orf114, PUSL1, TRABD, CEP57, AP000255.1, CCDC152, PLD6, RCC1, MMRN2, ENSG00000235420, CACNG8, CSTPP1, OFD1P17, ASPNAT, FASTKD3, ENSG00000265818, TEX38, FAM174A-DT, UFC1, DNAJC11, LOC101929372, AL591845.1,
UGT1A7, TMEM201, RNF213, LAMTOR5-AS1, LGALS9, GAS2L1, SEPTIN4, TMEM187, POLR2G, ZNF687, PPP1R3A, FAM81B, NF2, RNASEH1, RN7SKP178, WDR38, HOXA10, SDHB, NOP2, DNAJC16, NHLRC2, MTBP, ENSG00000238231, RGS14, FRMD8,
DUSP3, MTND5P2, ATAD2B, RNU6-1222P, ANAPC16, AC092279.1, SULT6B1, ATP5MJ, ENSG00000279069, MIR17HG, CHRNA4, SCAANT1, ENSG00000267737, ENSG00000228956, ENSG00000235266, PYY, RNF216P1, GBA2, TOR3A, ENSG00000250195, SKI, EDARADD, BAG1, ZNF865, AGBL5,
AC079336.3, NDUFAF3, AL031186.1, IQCN, CRIM1-DT, LYPLA2, ASRGL1, SLC8A2, ZDHHC8BP, RHOT1, SNRPFP4, ENSG00000279653, MIR1237, THEMIS2, PTCD3, AF038458.2, TRPV3, EVI5, ATP10A, ADAMTS17, GDAP1, SSX2IP, ARRB2, NDUFAF6, FOCAD-AS1,
RN7SL801P, SNORA50A, ESAM, MIR3913-2, LOC388282, MIR4489, APC2, LINC01285, IZUMO2, ENSG00000237601, COPZ2, FLVCR1-DT, TET2, COL1A1, PASK, GAS2L3, MIR132, ENSG00000222604, LRIG2, VASH2, ENSG00000236773, PTPN7, PRMT7, SLX9, PLCXD1,
KREMEN2, PRR12, PPP4R4, FBXO44, NAAA, CDKL1, CCDC57, SYT14, HYAL3, MIOX, AL592071.1, DZANK1, SLC11A2, SYNRG, TAOK3, AL354984.1, SNRPD3, AC011498.2, EDC4, ENSG00000233010, DPM2, RN7SL764P, NUP98, ATN1, ALDOA
